microRNA set: GO0008652 cellular amino acid biosynthetic process
Species: Mus musculus
Database: miEAA, miRWalk GO mature

microRNAs (7):
- mmu-miR-34b-5p
- mmu-miR-127-5p
- mmu-miR-411-3p
- mmu-miR-470-5p
- mmu-miR-22-3p
- mmu-miR-26a-5p
- mmu-miR-124-3p
